microRNA set: collagen fibril organization (GO:0030199)
Species: Homo sapiens
Database: miEAA, GO Annotations indirect mature

microRNAs (669):
hsa-let-7a-3p, hsa-let-7b-3p, hsa-let-7b-5p, hsa-let-7c-5p, hsa-let-7d-5p, hsa-let-7e-5p, hsa-let-7f-1-3p, hsa-let-7f-5p, hsa-let-7g-5p, hsa-miR-1-3p, hsa-miR-100-3p, hsa-miR-101-3p, hsa-miR-106a-5p, hsa-miR-106b-3p, hsa-miR-107, hsa-miR-10b-5p, hsa-miR-1183, hsa-miR-1184, hsa-miR-1193, hsa-miR-1200, hsa-miR-1207-5p, hsa-miR-122-5p, hsa-miR-1226-3p, hsa-miR-1227-5p, hsa-miR-122b-5p,
hsa-miR-1233-5p, hsa-miR-1236-3p, hsa-miR-124-3p, hsa-miR-1249-5p, hsa-miR-1252-3p, hsa-miR-1253, hsa-miR-1257, hsa-miR-125a-3p, hsa-miR-1262, hsa-miR-1271-5p, hsa-miR-1273h-5p, hsa-miR-1275, hsa-miR-1277-5p, hsa-miR-128-1-5p, hsa-miR-128-2-5p, hsa-miR-128-3p, hsa-miR-1283, hsa-miR-1288-5p, hsa-miR-129-1-3p, hsa-miR-129-2-3p, hsa-miR-129-5p, hsa-miR-1290, hsa-miR-1292-5p, hsa-miR-1296-5p, hsa-miR-1297,
hsa-miR-1301-3p, hsa-miR-1302, hsa-miR-1303, hsa-miR-1304-5p, hsa-miR-130a-3p, hsa-miR-132-3p, hsa-miR-133a-3p, hsa-miR-133b, hsa-miR-134-3p, hsa-miR-1343-3p, hsa-miR-1343-5p, hsa-miR-135a-3p, hsa-miR-135b-5p, hsa-miR-137-3p, hsa-miR-140-5p, hsa-miR-141-3p, hsa-miR-142-3p, hsa-miR-142-5p, hsa-miR-143-3p, hsa-miR-145-5p, hsa-miR-146a-5p, hsa-miR-146b-5p, hsa-miR-147a, hsa-miR-148a-3p, hsa-miR-148a-5p,
hsa-miR-148b-3p, hsa-miR-148b-5p, hsa-miR-149-3p, hsa-miR-149-5p, hsa-miR-153-5p, hsa-miR-155-5p, hsa-miR-1587, hsa-miR-15a-5p, hsa-miR-15b-5p, hsa-miR-16-5p, hsa-miR-181a-2-3p, hsa-miR-181a-5p, hsa-miR-181c-5p, hsa-miR-182-5p, hsa-miR-1825, hsa-miR-1827, hsa-miR-185-5p, hsa-miR-187-5p, hsa-miR-188-3p, hsa-miR-18a-3p, hsa-miR-190a-3p, hsa-miR-1910-3p, hsa-miR-1913, hsa-miR-192-5p, hsa-miR-193a-3p,
hsa-miR-193b-3p, hsa-miR-194-3p, hsa-miR-194-5p, hsa-miR-195-5p, hsa-miR-199a-5p, hsa-miR-199b-5p, hsa-miR-19a-3p, hsa-miR-19b-3p, hsa-miR-200a-3p, hsa-miR-200b-3p, hsa-miR-200c-3p, hsa-miR-200c-5p, hsa-miR-202-5p, hsa-miR-203a-3p, hsa-miR-204-3p, hsa-miR-204-5p, hsa-miR-2053, hsa-miR-208a-5p, hsa-miR-208b-5p, hsa-miR-20a-3p, hsa-miR-20a-5p, hsa-miR-20b-3p, hsa-miR-21-5p, hsa-miR-210-5p, hsa-miR-211-5p,
hsa-miR-2114-5p, hsa-miR-216a-3p, hsa-miR-218-5p, hsa-miR-221-3p, hsa-miR-222-3p, hsa-miR-223-5p, hsa-miR-224-5p, hsa-miR-2276-5p, hsa-miR-2277-3p, hsa-miR-2278, hsa-miR-2392, hsa-miR-23a-5p, hsa-miR-23b-5p, hsa-miR-24-3p, hsa-miR-2467-3p, hsa-miR-25-3p, hsa-miR-26a-5p, hsa-miR-26b-5p, hsa-miR-27a-3p, hsa-miR-27a-5p, hsa-miR-27b-3p, hsa-miR-27b-5p, hsa-miR-296-3p, hsa-miR-297, hsa-miR-29a-3p,
hsa-miR-29a-5p, hsa-miR-29b-1-5p, hsa-miR-29b-2-5p, hsa-miR-29b-3p, hsa-miR-29c-3p, hsa-miR-300, hsa-miR-302a-3p, hsa-miR-302a-5p, hsa-miR-302b-3p, hsa-miR-302c-3p, hsa-miR-302d-3p, hsa-miR-302e, hsa-miR-3064-5p, hsa-miR-3065-5p, hsa-miR-30a-5p, hsa-miR-30b-3p, hsa-miR-3119, hsa-miR-3120-3p, hsa-miR-3120-5p, hsa-miR-3122, hsa-miR-3125, hsa-miR-3136-5p, hsa-miR-3137, hsa-miR-3140-3p, hsa-miR-3140-5p,
hsa-miR-3148, hsa-miR-3150a-3p, hsa-miR-3150b-3p, hsa-miR-3151-5p, hsa-miR-3152-3p, hsa-miR-3153, hsa-miR-3155a, hsa-miR-3155b, hsa-miR-3156-5p, hsa-miR-3157-5p, hsa-miR-3175, hsa-miR-3184-5p, hsa-miR-3189-5p, hsa-miR-3190-5p, hsa-miR-3191-5p, hsa-miR-3192-5p, hsa-miR-32-5p, hsa-miR-3202, hsa-miR-320a-3p, hsa-miR-320b, hsa-miR-323a-5p, hsa-miR-324-3p, hsa-miR-324-5p, hsa-miR-328-5p, hsa-miR-331-3p,
hsa-miR-335-5p, hsa-miR-340-5p, hsa-miR-342-3p, hsa-miR-3529-3p, hsa-miR-3529-5p, hsa-miR-3605-5p, hsa-miR-3609, hsa-miR-361-3p, hsa-miR-3611, hsa-miR-3614-5p, hsa-miR-3619-3p, hsa-miR-3620-5p, hsa-miR-3622b-5p, hsa-miR-363-5p, hsa-miR-3650, hsa-miR-3661, hsa-miR-3665, hsa-miR-3667-3p, hsa-miR-3670, hsa-miR-3679-3p, hsa-miR-3681-3p, hsa-miR-3689a-3p, hsa-miR-3689b-3p, hsa-miR-3689c, hsa-miR-3690,
hsa-miR-3691-3p, hsa-miR-370-3p, hsa-miR-370-5p, hsa-miR-3714, hsa-miR-372-3p, hsa-miR-373-3p, hsa-miR-374a-5p, hsa-miR-375-3p, hsa-miR-376a-5p, hsa-miR-376c-3p, hsa-miR-377-3p, hsa-miR-378a-3p, hsa-miR-378a-5p, hsa-miR-378b, hsa-miR-378c, hsa-miR-378d, hsa-miR-378e, hsa-miR-378f, hsa-miR-378h, hsa-miR-378i, hsa-miR-379-5p, hsa-miR-381-3p, hsa-miR-383-3p, hsa-miR-3911, hsa-miR-3912-3p,
hsa-miR-3913-5p, hsa-miR-3915, hsa-miR-3916, hsa-miR-3924, hsa-miR-3926, hsa-miR-3927-3p, hsa-miR-3928-3p, hsa-miR-3934-5p, hsa-miR-3940-5p, hsa-miR-3942-3p, hsa-miR-3976, hsa-miR-3977, hsa-miR-3978, hsa-miR-410-5p, hsa-miR-412-3p, hsa-miR-421, hsa-miR-422a, hsa-miR-423-5p, hsa-miR-424-5p, hsa-miR-4251, hsa-miR-4253, hsa-miR-4257, hsa-miR-4259, hsa-miR-4260, hsa-miR-4268,
hsa-miR-4271, hsa-miR-4279, hsa-miR-4280, hsa-miR-4284, hsa-miR-4287, hsa-miR-429, hsa-miR-4298, hsa-miR-4306, hsa-miR-4310, hsa-miR-4314, hsa-miR-4318, hsa-miR-4324, hsa-miR-4424, hsa-miR-4433a-3p, hsa-miR-4433b-3p, hsa-miR-4434, hsa-miR-4439, hsa-miR-4446-3p, hsa-miR-4446-5p, hsa-miR-4453, hsa-miR-4455, hsa-miR-4463, hsa-miR-4465, hsa-miR-4468, hsa-miR-4470,
hsa-miR-4471, hsa-miR-4474-5p, hsa-miR-4480, hsa-miR-4482-3p, hsa-miR-4484, hsa-miR-4489, hsa-miR-4492, hsa-miR-4496, hsa-miR-4498, hsa-miR-4501, hsa-miR-4507, hsa-miR-450a-1-3p, hsa-miR-4513, hsa-miR-4516, hsa-miR-4517, hsa-miR-4524a-3p, hsa-miR-4524a-5p, hsa-miR-4524b-3p, hsa-miR-4524b-5p, hsa-miR-4525, hsa-miR-4533, hsa-miR-4538, hsa-miR-454-5p, hsa-miR-455-3p, hsa-miR-4637,
hsa-miR-4643, hsa-miR-4644, hsa-miR-4646-5p, hsa-miR-4648, hsa-miR-4653-3p, hsa-miR-4654, hsa-miR-4656, hsa-miR-4659a-3p, hsa-miR-4659b-3p, hsa-miR-466, hsa-miR-4660, hsa-miR-4662a-3p, hsa-miR-4665-5p, hsa-miR-4666a-3p, hsa-miR-4667-5p, hsa-miR-4668-5p, hsa-miR-4670-3p, hsa-miR-4675, hsa-miR-4677-3p, hsa-miR-4679, hsa-miR-4685-3p, hsa-miR-4685-5p, hsa-miR-4687-5p, hsa-miR-4691-5p, hsa-miR-4699-5p,
hsa-miR-4700-5p, hsa-miR-4701-3p, hsa-miR-4704-3p, hsa-miR-4711-5p, hsa-miR-4712-3p, hsa-miR-4721, hsa-miR-4723-5p, hsa-miR-4725-3p, hsa-miR-4726-3p, hsa-miR-4728-5p, hsa-miR-4732-3p, hsa-miR-4733-3p, hsa-miR-4736, hsa-miR-4741, hsa-miR-4743-3p, hsa-miR-4747-5p, hsa-miR-4750-3p, hsa-miR-4758-3p, hsa-miR-4760-5p, hsa-miR-4763-3p, hsa-miR-4768-3p, hsa-miR-4768-5p, hsa-miR-4769-5p, hsa-miR-4773, hsa-miR-4776-5p,
hsa-miR-4778-3p, hsa-miR-4779, hsa-miR-4780, hsa-miR-4781-5p, hsa-miR-4784, hsa-miR-4786-3p, hsa-miR-4786-5p, hsa-miR-4789-3p, hsa-miR-4794, hsa-miR-4800-5p, hsa-miR-4803, hsa-miR-484, hsa-miR-486-3p, hsa-miR-490-3p, hsa-miR-492, hsa-miR-493-3p, hsa-miR-493-5p, hsa-miR-495-3p, hsa-miR-497-5p, hsa-miR-498-5p, hsa-miR-5001-5p, hsa-miR-5002-5p, hsa-miR-5004-5p, hsa-miR-5007-5p, hsa-miR-5008-5p,
hsa-miR-5009-5p, hsa-miR-5010-5p, hsa-miR-5011-5p, hsa-miR-503-5p, hsa-miR-5047, hsa-miR-506-5p, hsa-miR-5088-3p, hsa-miR-5091, hsa-miR-510-3p, hsa-miR-511-3p, hsa-miR-511-5p, hsa-miR-513a-5p, hsa-miR-513b-3p, hsa-miR-514a-3p, hsa-miR-514a-5p, hsa-miR-514b-3p, hsa-miR-516a-3p, hsa-miR-516b-3p, hsa-miR-5187-5p, hsa-miR-5189-3p, hsa-miR-5192, hsa-miR-5193, hsa-miR-5196-5p, hsa-miR-5197-3p, hsa-miR-519a-3p,
hsa-miR-519b-3p, hsa-miR-519c-3p, hsa-miR-520a-3p, hsa-miR-520b-3p, hsa-miR-520c-3p, hsa-miR-520d-3p, hsa-miR-520d-5p, hsa-miR-520e-3p, hsa-miR-520f-5p, hsa-miR-521, hsa-miR-524-5p, hsa-miR-532-3p, hsa-miR-539-5p, hsa-miR-543, hsa-miR-545-3p, hsa-miR-548a-3p, hsa-miR-548ah-5p, hsa-miR-548aj-5p, hsa-miR-548an, hsa-miR-548ar-3p, hsa-miR-548as-3p, hsa-miR-548az-3p, hsa-miR-548c-3p, hsa-miR-548e-3p, hsa-miR-548e-5p,
hsa-miR-548f-3p, hsa-miR-548f-5p, hsa-miR-548g-3p, hsa-miR-548g-5p, hsa-miR-548m, hsa-miR-548p, hsa-miR-548s, hsa-miR-548v, hsa-miR-548x-5p, hsa-miR-551b-5p, hsa-miR-552-3p, hsa-miR-5579-5p, hsa-miR-5580-3p, hsa-miR-5580-5p, hsa-miR-5582-3p, hsa-miR-5582-5p, hsa-miR-5583-3p, hsa-miR-567, hsa-miR-5683, hsa-miR-5688, hsa-miR-569, hsa-miR-5697, hsa-miR-5698, hsa-miR-5699-5p, hsa-miR-570-3p,
hsa-miR-5703, hsa-miR-571, hsa-miR-5739, hsa-miR-589-3p, hsa-miR-589-5p, hsa-miR-595, hsa-miR-603, hsa-miR-605-3p, hsa-miR-6079, hsa-miR-6089, hsa-miR-6090, hsa-miR-6134, hsa-miR-618, hsa-miR-619-3p, hsa-miR-619-5p, hsa-miR-623, hsa-miR-625-5p, hsa-miR-627-3p, hsa-miR-631, hsa-miR-633, hsa-miR-637, hsa-miR-642a-5p, hsa-miR-644a, hsa-miR-645, hsa-miR-646,
hsa-miR-6504-5p, hsa-miR-6506-5p, hsa-miR-6509-3p, hsa-miR-6511a-5p, hsa-miR-6513-5p, hsa-miR-6515-3p, hsa-miR-6515-5p, hsa-miR-6516-5p, hsa-miR-660-3p, hsa-miR-661, hsa-miR-663a, hsa-miR-664a-5p, hsa-miR-664b-5p, hsa-miR-6721-5p, hsa-miR-6731-5p, hsa-miR-6733-5p, hsa-miR-6736-5p, hsa-miR-6739-5p, hsa-miR-6740-5p, hsa-miR-6741-5p, hsa-miR-6742-3p, hsa-miR-6745, hsa-miR-6747-5p, hsa-miR-6749-3p, hsa-miR-6749-5p,
hsa-miR-6751-5p, hsa-miR-6752-3p, hsa-miR-6752-5p, hsa-miR-6756-3p, hsa-miR-6757-5p, hsa-miR-6758-5p, hsa-miR-6759-3p, hsa-miR-6760-3p, hsa-miR-6760-5p, hsa-miR-6762-5p, hsa-miR-6763-5p, hsa-miR-6765-5p, hsa-miR-6768-3p, hsa-miR-6770-5p, hsa-miR-6778-3p, hsa-miR-6778-5p, hsa-miR-6779-3p, hsa-miR-6779-5p, hsa-miR-6780a-5p, hsa-miR-6780b-3p, hsa-miR-6780b-5p, hsa-miR-6783-3p, hsa-miR-6785-5p, hsa-miR-6791-3p, hsa-miR-6792-3p,
hsa-miR-6793-5p, hsa-miR-6795-3p, hsa-miR-6797-5p, hsa-miR-6798-5p, hsa-miR-6799-5p, hsa-miR-6801-3p, hsa-miR-6803-5p, hsa-miR-6804-5p, hsa-miR-6808-5p, hsa-miR-6809-3p, hsa-miR-6810-3p, hsa-miR-6814-5p, hsa-miR-6815-3p, hsa-miR-6815-5p, hsa-miR-6817-3p, hsa-miR-6825-5p, hsa-miR-6826-3p, hsa-miR-6829-3p, hsa-miR-6829-5p, hsa-miR-6830-3p, hsa-miR-6831-5p, hsa-miR-6832-3p, hsa-miR-6833-3p, hsa-miR-6836-3p, hsa-miR-6837-5p,
hsa-miR-6838-5p, hsa-miR-6842-5p, hsa-miR-6845-5p, hsa-miR-6846-3p, hsa-miR-6846-5p, hsa-miR-6847-5p, hsa-miR-6848-5p, hsa-miR-6849-3p, hsa-miR-6852-5p, hsa-miR-6853-5p, hsa-miR-6854-5p, hsa-miR-6855-3p, hsa-miR-6856-5p, hsa-miR-6857-3p, hsa-miR-6859-3p, hsa-miR-6859-5p, hsa-miR-6862-5p, hsa-miR-6865-5p, hsa-miR-6867-5p, hsa-miR-6869-5p, hsa-miR-6870-5p, hsa-miR-6873-3p, hsa-miR-6874-3p, hsa-miR-6878-5p, hsa-miR-6880-5p,
hsa-miR-6883-3p, hsa-miR-6883-5p, hsa-miR-6885-3p, hsa-miR-6885-5p, hsa-miR-6887-3p, hsa-miR-6888-3p, hsa-miR-6892-3p, hsa-miR-6893-5p, hsa-miR-6894-5p, hsa-miR-6895-3p, hsa-miR-7-1-3p, hsa-miR-7-2-3p, hsa-miR-7-5p, hsa-miR-7106-5p, hsa-miR-7108-3p, hsa-miR-7109-5p, hsa-miR-7110-3p, hsa-miR-7110-5p, hsa-miR-7111-5p, hsa-miR-7112-5p, hsa-miR-7113-5p, hsa-miR-7114-5p, hsa-miR-7150, hsa-miR-7153-5p, hsa-miR-7154-3p,
hsa-miR-7155-5p, hsa-miR-7157-5p, hsa-miR-7158-5p, hsa-miR-7159-3p, hsa-miR-7162-5p, hsa-miR-744-5p, hsa-miR-762, hsa-miR-764, hsa-miR-765, hsa-miR-766-5p, hsa-miR-767-5p, hsa-miR-7847-3p, hsa-miR-7854-3p, hsa-miR-7976, hsa-miR-7977, hsa-miR-8058, hsa-miR-8059, hsa-miR-8061, hsa-miR-8063, hsa-miR-8066, hsa-miR-8083, hsa-miR-8085, hsa-miR-8089, hsa-miR-8485, hsa-miR-874-5p,
hsa-miR-877-3p, hsa-miR-887-5p, hsa-miR-889-3p, hsa-miR-892b, hsa-miR-892c-5p, hsa-miR-9-5p, hsa-miR-92a-3p, hsa-miR-92b-3p, hsa-miR-93-5p, hsa-miR-935, hsa-miR-939-3p, hsa-miR-939-5p, hsa-miR-940, hsa-miR-943, hsa-miR-944, hsa-miR-9500, hsa-miR-96-5p, hsa-miR-98-3p, hsa-miR-98-5p
